Organism: Mus musculus
Source: MSigDB 2026.2.Mm, Mammalian Phenotype Ontology

Members (34):
1700016L21Rik, Atf2, Bpi, Ccr1, Cd19, Cd28, Copg1, Cxcl16, Flt3, Gimap5, Icos, Ifngr1, Il12a, Il12b, Il12rb1, Il18, Il2, Il27ra, Irak4, Irf1, Lta, Map3k14, Mavs, Nkg7, Polg,
Rasal3, Stat1, Stat4, Ticam1, Tnf, Trpm2, Usp18, Znfx1, Zranb1

Gene set: MP_DECREASED_INTERFERON_GAMMA_LEVEL
reduction in the amount of the major interferon produced by mitogenically or antigenically stimulated lymphocytes that is involved in immunoregulation
Exact source: MP:0014844
